Organism: Arabidopsis thaliana
Source: miEAA, GO Annotations indirect mature

microRNAs (1):
ath-miR400

microRNA set: mRNA processing (GO:0006397)
